Organism: Rattus norvegicus
Source: Alliance of Genome Resources disease annotations
Evidence codes: IEA electronic annotation

Associated genes (1):
- Fbn2 (fibrillin 2): implicated via orthology, IEA based on FBN2 (Hsa)

Disease: congenital contractural arachnodactyly
A distal arthrogryposis characterized by contractures, arachnodactyly, scoliosis, and crumpled ears that has material basis in heterozygous mutation in the FBN2 gene on chromosome 5q23.3.
Identifier: DOID:0111595
Synonyms: Beals-Hecht syndrome; Beals syndrome; CCA; contractural arachnodactyly, Beals type; DA9; distal arthrogryposis type 9
Parent terms: is a distal arthrogryposis; is a autosomal dominant disease; is a physical disorder; is a Arachnodactyly; is a Contracture
